# MP_DECREASED_AGGRESSION

Organism: Mus musculus
Source: MSigDB 2026.2.Mm, Mammalian Phenotype Ontology

when compared to controls, subjects exhibit less than the normal level of domineering, assault posture and/or hostile physical action

Members (58):
- Cdh2 (cadherin 2)
- Gdi1 (GDP dissociation inhibitor 1)
- Bbs2 (Bardet-Biedl syndrome 2)
- Apba2 (amyloid beta precursor protein binding family A member 2)
- Map6 (microtubule-associated protein 6)
- Myt1l (myelin transcription factor 1-like)
- Lama2 (laminin, alpha 2)
- Drd2 (dopamine receptor D2)
- Pten (phosphatase and tensin homolog)
- Bbs4 (Bardet-Biedl syndrome 4)
- Grn (granulin)
- Cyp19a1 (cytochrome P450, family 19, subfamily a, polypeptide 1)
- Crebbp (CREB binding protein)
- Ndufs4 (NADH:ubiquinone oxidoreductase core subunit S4)
- Dst (dystonin)
- Mc5r (melanocortin 5 receptor)
- Gria1 (glutamate receptor, ionotropic, AMPA1 (alpha 1))
- Gtf2ird1 (general transcription factor II I repeat domain-containing 1)
- Trpc2 (transient receptor potential cation channel, subfamily C, member 2)
- Mag (myelin-associated glycoprotein)
- Rorb (RAR-related orphan receptor beta)
- Trp73 (transformation related protein 73)
- Egr1 (early growth response 1)
- Nos1 (nitric oxide synthase 1, neuronal)
- Avpr1b (arginine vasopressin receptor 1B)
- Chst3 (carbohydrate sulfotransferase 3)
- Abl2 (ABL proto-oncogene 2, non-receptor tyrosine kinase)
- Rgs2 (regulator of G-protein signaling 2)
- Arx (aristaless related homeobox)
- Tsn (translin)
- Gabrb3 (GABRB3, gamma-aminobutyric acid type A receptor subunit beta 3)
- Grin1 (glutamate receptor, ionotropic, NMDA1 (zeta 1))
- Ophn1 (oligophrenin 1)
- Gad2 (glutamic acid decarboxylase 2)
- Hdac4 (histone deacetylase 4)
- Zic2 (zinc finger protein of the cerebellum 2)
- Mkks (McKusick-Kaufman syndrome)
- Nlgn1 (neuroligin 1)
- Arhgap32 (Rho GTPase activating protein 32)
- Fmr1 (fragile X messenger ribonucleoprotein 1)
- Syn3 (synapsin III)
- Dyrk1a (dual-specificity tyrosine phosphorylation regulated kinase 1a)
- Gng8 (guanine nucleotide binding protein (G protein), gamma 8)
- Vmn2r53 (vomeronasal 2, receptor 53)
- Oxt (oxytocin)
- Rgs4 (regulator of G-protein signaling 4)
- Tacr1 (tachykinin receptor 1)
- Ptgs2 (prostaglandin-endoperoxide synthase 2)
- Bbs1 (Bardet-Biedl syndrome 1)
- Slitrk4 (SLIT and NTRK-like family, member 4)
- Mvk (mevalonate kinase)
- Nlgn4l (neuroligin 4-like)
- En2 (engrailed 2)
- Esr1 (estrogen receptor 1 (alpha))
- Lsamp (limbic system-associated membrane protein)
- Vmn2r65 (vomeronasal 2, receptor 65)
- Tpgs1 (tubulin polyglutamylase complex subunit 1)
- Kirrel3 (kirre like nephrin family adhesion molecule 3)

Exact source: MP:0005656
